NFE4 (nuclear factor, erythroid 4)
Homo sapiens, ChEA3, GTEx co-expression library

Content: the 300 genes whose expression follows the factor's most closely across GTEx samples

Co-expressed genes (300):
LILRA2, CLEC4E, PEAK3, SELPLG, NCF4, S1PR4, FRAT1, ST20, ARL11, RASGRP4, SIRPB2, FPR1, REM2, CEACAM4, B9D2, HCG27, CSF2RA, C3orf86P, NFAM1, RARA-AS1, ABTB1, TREML2, SLC22A4, LINC01270, FRAT2,
NFE2, CXCR1, IGSF6, C16orf54, GLT1D1, CKLF, VIM-AS1, TIPE2, GPR141, IFITM2, ICAM3, SPI1, FUT7, TYROBP, TNFRSF10C, NCF2, MSRB1, FCGR2A, DOK3, CPPED1, DPEP2, NLRP12, AQP9, NLRC4, ARHGDIB,
AGTRAP, TLR8, EVI2B, SIGLEC5, SHKBP1, ZDHHC18, RGS19, CXCR2, P2RY13, NCF1B, HRH2, ALOX5AP, C19orf38, H3-3A, QTGAL, PELATON, NCF4-AS1, MYO1F, LINC01506, SENCR, TLR5, GPSM3, BIN2, SIRPB1, LILRB3,
AP5B1, KCNE1, VSIR, PIK3CD-AS1, XPO6, LINC01271, C5AR2, HCK, GAPT, CSF3R, DHRS13, GMFG, C3orf62, ALPL, CLEC4A, ZNF467, PTAFR, IL17RA, IL18RAP, SIGLEC9, SLC12A9, APOBEC3A, SMAP2, PIRAT1, ADGRE2,
CIDEB, TBXAS1, WAS, CFP, FCER1G, FGD3, LINC00528, TLR1, PYGL, NCF1C, FCGR1BP, RGS18, TREML3P, LINC00937, C5orf67, JAML, TLR9, RHOG, SELL, PLXNC1, AOAH-IT1, PSTPIP1, TSEN34, LINC02288, MNDA,
FPR2, ARRB2, LILRA6, C1orf162, ZNF746, APBB1IP, CDA, TPK1, PIK3CG, BASP1-AS1, CARD8-AS1, FLOT2, MEFV, CST7, VAV1, OLAH, LINC02285, ARHGAP9, LY6G6F, S100Z, APOBR, CYB5R4, NAIP, MXD3, LPAR2,
SOWAHD, BST1, GMIP, XKR8, PLBD1, OSCAR, KCNH7, LILRA1, SUPT4H1, LRRC25, RIPOR2, PGS1, RPS6KA1, IMPDH1, KCNE3, GP9, FGR, KIAA0825, PTCRA, USB1, NME8, CD53, RNASE6, CYTH4, MYD88,
UBXN2B, NCF1, RIN3, ZNF230, PPM1M, LY96, ADGRE3, CEACAM3, RGL4, SECTM1, IL10RB, CEACAM21, PILRA, SLC9A8, CD300LF, FADD, SIGLEC14, LINC00862, PYCARD, RNF149, GCM1, SLC31A2, SPATA1, CEP19, HPSE,
LINC02289, FCGR1A, ARHGAP25, LST1, SIGLEC7, ANKRD55, INKA2, FFAR2, ALOX5, LINC00593, TREML1, GRK6, HCLS1, CATIP-AS1, ADGRG3, NMI, CCNJL, NHSL2, ITGAM, HBB, TLR2, TLR6, LAT2, LILRA5, NPL,
SNX20, MMP25, LINC00243, LINC01410, STXBP2, TUBB1, TNFSF8, MBOAT7, ADAM8, PRAM1, TALDO1, MAK, AQP10, HLA-C, YIPF1, CCNDBP1, CASP5, CLEC12A, CLEC4D, CYP1B1-AS1, PPP1R3D, FAM151B, CYBC1, MILR1, TRIM21,
GCA, CSF2RB, FAM157A, HAUS4, STX10, TMEM71, FCGR3B, H2BC4, TREM1, TNFSF13B, CD33, TASL, ARSG, VNN2, MCEMP1, VNN3P, PF4, C3AR1, DYSF, HBA2, PPBP, MSL3, RAB43, ZNF319, LUCAT1,
ADAMTSL4-AS1, JAK3, UBR5-DT, VSTM1, SLA, LITAF, PADI4, GLIPR2, VASP, IGFLR1, CCR2, CTBS, CR1, RALB, B3GNT8, FFAR3, LINC02218, LAPTM5, ARMH2, BORCS8, SLC19A1, LRFN1, NRBF2, SRGN, ITGB2
